Disease: autosomal recessive nonsyndromic deafness 3
Species: Danio rerio
Database: Alliance of Genome Resources disease annotations
Description: An autosomal recessive nonsyndromic deafness that is characterized by prelingual onset with severe to profound, stable hearing loss and has material basis in mutation in the MYO15A gene on chromosome 17p11.
Identifier: DOID:0110488
Synonyms: autosomal recessive deafness 3; autosomal recessive deafness 3, neurosensory nonsyndromic recessive deafness 3; autosomal recessive nonsyndromic hearing loss 3; DFNB3; neurosensory nonsyndromic recessive deafness 3; NRSD3
Parent terms: is a autosomal recessive nonsyndromic deafness
Evidence codes: IEA electronic annotation

Associated genes (2):
- myo15ab (myosin XVAb): implicated via orthology, IEA based on MYO15A (Hsa), Myo15a (Mmu)
- myo15aa (myosin XVAa): implicated via orthology, IEA based on MYO15A (Hsa), Myo15a (Mmu)
